# GOCC_NUCLEOLAR_RIBONUCLEASE_P_COMPLEX

Organism: Homo sapiens
Source: MSigDB 2026.2.Hs, GO cellular component

nucleolar ribonuclease P complex

Members (10):
RPP40 RPP21 POP4 POP5 RPP25 POP1 RPP14 RPP30 RPP38 POP7

Exact source: GO:0005655
